Organism: Escherichia coli K-12 MG1655
Source: iModulonDB, dataset modulome
Method: independent component analysis of an RNA expression compendium
Expression variance explained: 3.19%

Member genes:
- ldcC (b0186): lysine decarboxylase 2 [Amino acid transport and metabolism]
- yahK (b0325): aldehyde reductase, NADPH-dependent [Function unknown]
- yahO (b0329): DUF1471 domain-containing protein YahO [Function unknown]
- psiF (b0384): PsiF family protein [Function unknown]
- ybaY (b0453): PF09619 family lipoprotein YbaY [Function unknown]
- ybdK (b0581): carboxylate-amine ligase [Nucleotide transport and metabolism]
- ybeL (b0643): DUF1451 domain-containing protein YbeL [Translation, ribosomal structure and biogenesis]
- ybgA (b0707): DUF1722 domain-containing protein YbgA [Function unknown]
- ybgS (b0753): PF13985 family protein YbgS [Function unknown]
- ybhN (b0788): conserved inner membrane protein YbhN [Function unknown]
- clsB (b0789): cardiolipin synthase B [Lipid transport and metabolism]
- ybhP (b0790): endonuclease/exonuclease/phosphatase domain-containing protein YbhP [Replication, recombination and repair]
- ybiO (b0808): moderate conductance mechanosensitive channel [Cell wall/membrane/envelope biogenesis]
- dps (b0812): stationary phase nucleoid protein that sequesters iron and protects DNA from damage [Inorganic ion transport and metabolism]
- ybjP (b0865): DUF3828 domain-containing lipoprotein YbjP [Cell wall/membrane/envelope biogenesis]
- poxB (b0871): pyruvate oxidase [Energy production and conversion]
- ycaC (b0897): putative hydrolase [Secondary metabolites biosynthesis, transport, and catabolism]
- ycaP (b0906): DUF421 domain-containing protein YcaP [Function unknown]
- yccJ (b1003): PF13993 family protein YccJ [Function unknown]
- wrbA (b1004): NAD(P)H:quinone oxidoreductase [Function unknown]
- msyB (b1051): acidic protein that suppresses heat sensitivity of a secY mutant [Function unknown]
- ycgB (b1188): PF04293 family protein YcgB [Function unknown]
- ymgE (b1195): PF04226 family protein YmgE [Function unknown]
- treA (b1197): periplasmic trehalase [Carbohydrate transport and metabolism]
- yciG (b1259): protein YciG
- dgcM (b1341): diguanylate cyclase DgcM [Signal transduction mechanisms]
- ydcJ (b1423): DUF1338 domain-containing protein YdcJ [Function unknown]
- ydcK (b1428): putative enzyme YdcK [Function unknown]
- ydcS (b1440): putative ABC transporter periplasmic binding protein/polyhydroxybutyrate synthase [Inorganic ion transport and metabolism]
- ydcT (b1441): putative ABC transporter ATP-binding protein YdcT [Inorganic ion transport and metabolism]
- curA (b1449): NADPH-dependent curcumin/dihydrocurcumin reductase [Function unknown]
- mcbR (b1450): DNA-binding transcriptional dual regulator McbR [Transcription]
- yncG (b1454): putative glutathione S-transferase YncG [Post-translational modification, protein turnover,and chaperones]
- adhP (b1478): ethanol dehydrogenase/alcohol dehydrogenase [Energy production and conversion]
- sra (b1480): 30S ribosomal subunit protein S22 [Translation, ribosomal structure and biogenesis]
- osmC (b1482): osmotically inducible peroxiredoxin [Post-translational modification, protein turnover,and chaperones]
- tam (b1519): trans-aconitate 2-methyltransferase [Translation, ribosomal structure and biogenesis]
- ydhS (b1668): FAD/NAD(P) binding domain-containing protein YdhS [Function unknown]
- ldtE (b1678): L,D-transpeptidase LdtE [Cell wall/membrane/envelope biogenesis]
- ydiZ (b1724): protein YdiZ [Function unknown]
- katE (b1732): catalase II [Inorganic ion transport and metabolism]
- osmE (b1739): osmotically-inducible lipoprotein OsmE [Cell wall/membrane/envelope biogenesis]
- yeaG (b1783): protein kinase YeaG [Signal transduction mechanisms]
- yeaH (b1784): DUF444 domain-containing protein YeaH [Function unknown]
- yeaQ (b1795): PF04226 family protein YeaQ [Function unknown]
- yebV (b1836): protein YebV [Function unknown]
- yebF (b1847): secreted protein YebF [Function unknown]
- otsA (b1896): trehalose-6-phosphate synthase [Carbohydrate transport and metabolism]
- otsB (b1897): trehalose-6-phosphate phosphatase [Carbohydrate transport and metabolism]
- amyA (b1927): alpha-amylase [Carbohydrate transport and metabolism]
- yodD (b1953): stress-induced protein [Function unknown]
- yedP (b1955): putative mannosyl-3-phosphoglycerate phosphatase [Function unknown]
- hchA (b1967): protein/nucleic acid deglycase 1 [Translation, ribosomal structure and biogenesis]
- yegP (b2080): DUF1508 domain-containing protein YegP [Function unknown]
- yegS (b2086): lipid kinase [Nucleotide transport and metabolism]
- fbaB (b2097): fructose-bisphosphate aldolase class I [Nucleotide transport and metabolism]
- yehE (b2112): DUF2574 domain-containing protein YehE [Function unknown]
- mlrA (b2127): DNA-binding transcriptional activator MlrA [Transcription]
- yehW (b2128): glycine betaine ABC transporter membrane subunit YehW [Inorganic ion transport and metabolism]
- yehX (b2129): glycine betaine ABC transporter ATP binding subunit YehX [Inorganic ion transport and metabolism]
- yehY (b2130): glycine betaine ABC transporter membrane subunit YehY [Inorganic ion transport and metabolism]
- osmF (b2131): glycine betaine ABC transporter periplasmic binding protein OsmF [Cell wall/membrane/envelope biogenesis]
- yohF (b2137): putative oxidoreductase with NAD(P)-binding Rossmann-fold domain [Lipid transport and metabolism]
- elaB (b2266): tail anchored inner membrane protein [Function unknown]
- yfcG (b2302): disulfide reductase [Post-translational modification, protein turnover,and chaperones]
- yfdC (b2347): inner membrane protein YfdC [Inorganic ion transport and metabolism]
- talA (b2464): transaldolase A [Nucleotide transport and metabolism]
- tktB (b2465): transketolase 2 [Carbohydrate transport and metabolism]
- yphA (b2543): putative inner membrane protein [Function unknown]
- yfiL (b2602): DUF2799 domain-containing lipoprotein YfiL [Function unknown]
- lhgO (b2660): L-2-hydroxyglutarate oxidase [Energy production and conversion]
- gabD (b2661): NADP(+)-dependent succinate-semialdehyde dehydrogenase [Energy production and conversion]
- gabT (b2662): 4-aminobutyrate aminotransferase GabT [Amino acid transport and metabolism]
- kbp (b2665): K(+) binding protein [Function unknown]
- yqaE (b2666): Pmp3 family protein [Function unknown]
- ygaM (b2672): DUF883 domain-containing protein YgaM [Function unknown]
- rpoS (b2741): RNA polymerase, sigma S (sigma 38) factor [Transcription]
- ygdI (b2809): DUF903 domain-containing lipoprotein YgdI [Cell wall/membrane/envelope biogenesis]
- yghA (b3003): NADP(+)-dependent aldehyde reductase [Lipid transport and metabolism]
- patA (b3073): putrescine aminotransferase [Coenzyme transport and metabolism]
- yqjC (b3097): DUF1090 domain-containing protein YqjC [Function unknown]
- yqjD (b3098): ribosome- and membrane-associated DUF883 domain-containing protein YqjD [Function unknown]
- yqjE (b3099): conserved inner membrane protein YqjE [Function unknown]
- yqjK (b3100): conserved protein YqjK [Function unknown]
- yqjG (b3102): glutathionyl-hydroquinone reductase YqjG [Post-translational modification, protein turnover,and chaperones]
- yhbO (b3153): protein/nucleic acid deglycase 2 [Function unknown]
- yhcO (b3239): putative barnase inhibitor [Transcription]
- yhdW (b3268): putative ABC transporter periplasmic binding protein YhdW
- bfr (b3336): bacterioferritin [Inorganic ion transport and metabolism]
- fic (b3361): putative adenosine monophosphate--protein transferase Fic [Cell cycle control, cell division, chromosome partitioning]
- yhfG (b3362): DUF2559 domain-containing protein YhfG [Function unknown]
- ggt (b3447): glutathione hydrolase proenzyme [Cell wall/membrane/envelope biogenesis]
- yhhA (b3448): DUF2756 domain-containing protein YhhA [Function unknown]
- uspB (b3494): putative universal stress (ethanol tolerance) protein B [Function unknown]
- yhjG (b3524): AsmA family protein YhjG [Cell wall/membrane/envelope biogenesis]
- yhjY (b3548): conserved protein YhjY [Cell motility]
- yiaG (b3555): putative DNA-binding transcriptional regulator YiaG [Transcription]
- aldB (b3588): aldehyde dehydrogenase B [Energy production and conversion]
- ysgA (b3830): putative dienelactone hydrolase [Secondary metabolites biosynthesis, transport, and catabolism]
- yjbJ (b4045): putative stress response protein [Function unknown]
- yjdN (b4107): conserved protein YjdN [Function unknown]
- yjdI (b4126): PF06902 family protein YjdI [Function unknown]
- yjdJ (b4127): putative N-acetyltransferase YjdJ [Function unknown]
- blc (b4149): outer membrane lipoprotein Blc [Cell wall/membrane/envelope biogenesis]
- yjfI (b4181): conserved protein YjfI [Function unknown]
- yjgH (b4248): RutC family protein YjgH [Translation, ribosomal structure and biogenesis]
- ahr (b4269): aldehyde reductase, NADPH-dependent [Energy production and conversion]
- osmY (b4376): periplasmic chaperone OsmY [Function unknown]
- ecnB (b4411): bacteriolytic entericidin B lipoprotein [Function unknown]
- ymdF (b4518): conserved protein YmdF
- ytjA (b4568): DUF1328 domain-containing protein YtjA [Function unknown]
- ynaL (b4743): protein YnaL

iModulon: RpoS iModulon
Regulator: RpoS
Function: Master regulator of global stress response
Category: Global Stress
Overlap with the known regulon: precision 38%, recall 13%
